# calyx of larval mushroom body

Organism: Drosophila melanogaster
Source: FlyBase phenotype annotations (phenotypic class, or the anatomical structure affected)

Calyx of the larval mushroom body. It contains dendrites of the larval Kenyon cells (Masuda-Nakagawa et al., 2009; Saumweber et al., 2018). It is organized into around 34 glomeruli, each innervated by a single projection neuron (Masuda-Nakagawa et al., 2009).

Genes whose perturbation gives this phenotype (7):
- Atg1 (Autophagy-related 1): Atg1<3> (somatic clone, third instar larval stage) PMID:21589871; Atg1<25> (third instar larval stage) PMID:21589871
- Klc (Kinesin light chain): Klc<8ex94> (somatic clone, third instar larval stage) PMID:21589871
- mbm (mushroom body miniature): mbm<N337> PMID:19145515
- mbmC (mushroom body miniature C): mbmC<1> PMID:19145515
- mbr (mushroom bodies reduced): mbr<1> PMID:19145515
- Mcm3 (Minichromosome maintenance 3): Mcm3<smu> PMID:19145515
- Pen (Pendulin): Pen<mbmB> PMID:19145515

Further genes annotated to more specific terms (1):
Prosap

Identifier: FBbt:00007191
Synonyms: larval calyx; MB-C
Parent terms: is a mushroom body calyx; part of embryonic/larval mushroom body
Child terms with annotated genes: larval mushroom body calyx glomerulus (1)
